LEUKOENCEPHALOPATHY, DEVELOPMENTAL DELAY, AND EPISODIC NEUROLOGIC REGRESSION SYNDROME
Rattus norvegicus, Rat Genome Database disease ontology annotations

A disease characterized by global developmental delay apparent in early childhood, followed by episodic neurologic regression or decompensation associated with systemic stress, such as febrile infection. Affected individuals have hypotonia, gait difficulties or ataxia, poor or absent speech with dysarthria, and variable motor abnormalities, including spasticity, dystonia, extrapyramidal signs, and tremor. Brain imaging shows diffuse white matter abnormalities, poor myelination, thin corpus callosum, and generalized cerebral atrophy with enlarged ventricles. The clinical features of the disorder and the abnormal brain imaging findings are progressive.

Identifier: DOID:9003110
Synonyms: EIF2AK2-RELATED CONDITION; LEUDEN; LEUDEN SYNDROME
Parent terms: is a neurodegenerative disease; is a Leukoencephalopathies; is a Developmental Disabilities
Evidence codes: ISO sequence orthology

Genes annotated directly (1):
- Eif2ak2 (eukaryotic translation initiation factor 2-alpha kinase 2): ISO from OMIM; ISO from ClinVar PMID:25741868
